Phenotype: metathoracic segment
Species: Drosophila melanogaster
Database: FlyBase phenotype annotations (phenotypic class, or the anatomical structure affected)
Description: The third (most posterior) segment of the thorax.
Identifier: FBbt:00000019
Parent terms: is a thoracic segment
Child terms with annotated genes: embryonic metathoracic segment (19); larval metathoracic segment (74); metathoracic nerve (2); adult metathoracic segment (123); metathoracic neuromere (1); metathoracic pretarsus (1); metathoracic segment anterior compartment (1)

Genes whose perturbation gives this phenotype (16):
- run (runt): run<24> PMID:3082519; run<28> PMID:3082519
- trx (trithorax): trx<JY21> PMID:10224264; trx<E3> PMID:10224264; trx<M17> PMID:10224264; 4 more
- Ubx (Ultrabithorax): Ubx<bxd-100> PMID:3938360; Ubx<hs.PG> (conditional ts) PMID:7956832; Ubx<hs.PG> (heat sensitive) PMID:1968232; 34 more
- fs(1)h (female sterile (1) homeotic): fs(1)h<1> (maternal effect) PMID:3007240; fs(1)h<2> (maternal effect) PMID:3007240; fs(1)h<6> PMID:3007240; 1 more
- hry (hairy): hry<49> PMID:2612375
- hb (hunchback): hb<D1> PMID:3082519; hb<12> PMID:11518507
- Kr (Kruppel): Kr<00895> PMID:8174769
- Abd-B (Abdominal B): Abd-B<r.hs> PMID:8105875; Abd-B<M8> PMID:7918101
- abd-A (abdominal A): abd-A<Hab-1> PMID:1680047; abd-A<Hab-1> PMID:7909957; abd-A<M1> PMID:7918101; 2 more
- Dfd (Deformed): Dfd<hs.PK> (heat sensitive) PMID:1350559
- exd (extradenticle): exd<unspecified>
- Pc (Polycomb): Pc<3> PMID:4007267
- gt (giant): gt<hs.PC> PMID:1576969
- Antp::Scr: Antp::Scr<ASHC.hs> (heat sensitive) PMID:7900989; Antp::Scr<ASH.hs> (heat sensitive) PMID:7900989; Antp::Scr<G17.hs> PMID:8101003
- hl (halteroptera): hl<1>
- ash1 (absent, small, or homeotic discs 1): ash1<14> (heat sensitive) PMID:7982557

Further genes annotated to more specific terms (165):
sna, spen, Dsp1, pubescent, ph-d, mirr, uex, Asx, l(2)k04301a, sd, Dipr, ttr, Su(H), Pka-C1, stg, hh, SmD3, Utx, betaTub60D, prd, klu, htl, cos, Psc, mor,
mys, l(2)k10209, kn, DCTN1-p150, pum, Antp::Ubx, HnRNP-K, RasGAP1, mwg, Pten, mfs(3)G, did, Vang, bek, sca, Oda, kuz, ptc, ap, emc, mir-1, Dr, kis, l(2)gd1, stout,
pic, tsh, vg, rn, TfAP-2, mxc, dpp, bcd, Pka-R2, Hsp83, l(2)k11512, C1GalTA, sc, D, disco, sno, app, hyd, Smr, Mhc, Ino80, MED31, E(z), Vps2, Pcl,
sxc, Pen, Ir25a, esc, upd1, nub, amon, insc, myo, vah, en, elA, pho, qrt, InR, Cyp18a1, heca, f, pb, crol, AsnRS, Drak, Polr2I, Poxn, nanos,
brm, upd3, vlc, Gug, ctp, rk, Scm, ss, Ssdp, mcd, Dis3l2, pcm, hpo, wiser, bab1, ft, Raf, Sce, dsh, MED19, ftz, Polr2B, sbr, numb, N,
yki, E-3a, pygo, Stat92E, slmb, 18w, Abd-B::Dfd, y, tup, dac, Polr2A, l(2)gl, fs(2)mel4, sav, thl, ex, vn, l(2)05271b, mir-8, amos, Antp, sli, ph-p, dachs, gcm,
lz, hth, br, crc, Dll, Scr, tws, trol, tkv, wg, LanB1, gbb, crm, ash2, mnd
